Compound: NELARABINE
Species: Homo sapiens
Database: Probes & Drugs

Targets (4):
- LIG1 (DNA ligase 1): inhibitor
- POLA1 (DNA polymerase alpha 1, catalytic subunit): inhibitor
- PRIM1 (DNA primase subunit 1): inhibitor
- RRM1 (ribonucleotide reductase catalytic subunit M1): inhibitor
